Organism: Homo sapiens
Source: DisGeNET, curated associations
Class: Disease or Syndrome

Associated genes (5):
- IL1RN (interleukin 1 receptor antagonist): score 0.31; CTD; 1 papers
- TARS1 (threonyl-tRNA synthetase 1): score 0.31; CTD; 1 papers
- IGHG1 (immunoglobulin heavy constant gamma 1 (G1m marker)): score 0.30; CTD; 1 papers
- IGHG2 (immunoglobulin heavy constant gamma 2 (G2m marker)): score 0.30; CTD; 1 papers
- IGKC (immunoglobulin kappa constant): score 0.30; CTD; 1 papers

Disease: Idiopathic Inflammatory Myopathies
UMLS: C0751356
